Structure: dentin
Species: Mus musculus
Database: Alliance of Genome Resources curated wild-type expression
Identifier: EMAPA:35281
Parent terms: is a tooth substance
Aspect: anatomical structure

Genes expressed here (11):
- Bgn (biglycan): (TS27, immunohistochemistry) PMID:28824450; (TS27, immunohistochemistry) PMID:22355375; 1 more
- Col12a1 (collagen, type XII, alpha 1): (TS27, immunohistochemistry) PMID:28824450
- Col14a1 (collagen, type XIV, alpha 1): (TS28, immunohistochemistry) PMID:28824450; (TS27, immunohistochemistry) PMID:28824450
- Cpne7 (copine VII): (TS28, immunohistochemistry) PMID:30863901
- Dcn (decorin): (TS27, immunohistochemistry) PMID:28824450; (TS27, immunohistochemistry) PMID:22355375
- Dspp (dentin sialophosphoprotein): (TS28, immunohistochemistry) PMID:19001636; (TS28, immunohistochemistry) PMID:28892649; 1 more
- Eif3i (eukaryotic translation initiation factor 3, subunit I): (TS28, immunohistochemistry) PMID:22260994
- Fmod (fibromodulin): (TS27, immunohistochemistry) PMID:28824450; (TS27, immunohistochemistry) PMID:22355375; 2 more
- Hspa5 (heat shock protein family A (Hsp70) member 5): (TS28, immunohistochemistry) PMID:22527697
- Omd (osteomodulin): (TS28, immunohistochemistry) PMID:22355375; (TS27, immunohistochemistry) PMID:22355375
- Pde11a (phosphodiesterase 11A): (TS28, immunohistochemistry) PMID:33127481
